mmu-miR-7681-5p
Mus musculus, DIANA-TarBase v9

Targets supported by HITS-CLIP (1):
- Kcnn4 (potassium intermediate/small conductance calcium-activated channel, subfamily N, member 4)
